GO term: p38MAPK cascade
Species: Mus musculus
Database: Gene Ontology annotations
Description: A MAPK cascade containing at least the p38MAPK (MAPK14) MAP kinase, or Hog1 in yeast. It starts with the activation of a MAP3K, and the consecutive activation of a MPK2K and of p38MAPK. The cascade can also contain an additional tier: the upstream MAP4K. The kinases in each tier phosphorylate and activate the kinases in the downstream tier. The p38MAPK cascade is activated by stress signals, including hyperosmolarity, as well as by G protein-coupled receptors, growth factors, and cytokines, and results in cellular responses such as cell proliferation, cell differentiation, apoptosis and inflammation.
Identifier: GO:0038066
Synonyms: p38 cascade; p38 MAPK cascade
Parent terms: is a MAPK cascade
Aspect: biological process
Evidence codes: IBA biological aspect of ancestor; IDA direct assay; IEA electronic annotation; IEP expression pattern; IGI genetic interaction; IMP mutant phenotype; ISO sequence orthology; ISS sequence or structural similarity

Genes annotated directly (20):
- Atf2 (activating transcription factor 2): involved in, IGI with Atf7 PMID:17699753; IMP (part of gene expression) PMID:19948881; IMP PMID:21533046
- Atf7 (activating transcription factor 7): involved in, IGI with Atf2 PMID:17699753
- Becn1 (beclin 1, autophagy related): involved in, ISO; IEA
- Fgfr3 (fibroblast growth factor receptor 3): acts upstream of or within, IMP PMID:20053668
- Kcnj8 (potassium inwardly-rectifying channel, subfamily J, member 8): acts upstream of or within, IMP PMID:29540778
- Map1lc3a (microtubule-associated protein 1 light chain 3 alpha): involved in, ISO
- Map2k3 (mitogen-activated protein kinase kinase 3): involved in, IEA; ISO
- Map2k6 (mitogen-activated protein kinase kinase 6): acts upstream of or within, ISO | involved in, IEA; ISO
- Map3k15 (mitogen-activated protein kinase kinase kinase 15): involved in, IBA
- Map3k20 (mitogen-activated protein kinase kinase kinase 20): involved in, IMP PMID:27598200; ISS; IEA; ISO
- Map3k4 (mitogen-activated protein kinase kinase kinase 4): involved in, IBA
- Map3k5 (mitogen-activated protein kinase kinase kinase 5): involved in, IEP PMID:22337877; IBA
- Map3k6 (mitogen-activated protein kinase kinase kinase 6): involved in, IBA
- Map3k7 (mitogen-activated protein kinase kinase kinase 7): acts upstream of or within, ISO | involved in, IEA; ISO
- Mapk11 (mitogen-activated protein kinase 11): involved in, IEA; ISO
- Mapk14 (mitogen-activated protein kinase 14): involved in, IDA PMID:22847234; IEA; ISO
- Mapkapk2 (MAP kinase-activated protein kinase 2): acts upstream of or within, IMP PMID:24020373
- Nr2c2 (nuclear receptor subfamily 2, group C, member 2): involved in, IEP PMID:22337877
- Zfp36 (zinc finger protein 36): involved in, IDA PMID:11533235
- Zfp36l1 (zinc finger protein 36, C3H type-like 1): involved in, IDA PMID:17889962

Genes annotated directly: acts upstream of or within, ISO (7):
- Fbxo31 (F-box protein 31)
- Nagk (N-acetylglucosamine kinase)
- Nod2 (nucleotide-binding oligomerization domain containing 2)
- Rbx1 (ring-box 1)
- Ripk2 (receptor (TNFRSF)-interacting serine-threonine kinase 2)
- Tab2 (TGF-beta activated kinase 1/MAP3K7 binding protein 2)
- Tab3 (TGF-beta activated kinase 1/MAP3K7 binding protein 3)
